Organism: Homo sapiens
Source: Harmonizome dataset PID Pathways
Set type: pathway
Association: protein-pathway associations from curated pathways
Measurement: association by literature curation

Genes (16):
- NHEJ1 (non-homologous end joining factor 1)
- DCLRE1C (DNA cross-link repair 1C)
- POLM (DNA polymerase mu)
- XRCC5 (X-ray repair cross complementing 5)
- DNTT (DNA nucleotidylexotransferase)
- PRKDC (protein kinase, DNA-activated, catalytic subunit)
- CSNK2A2 (casein kinase 2 alpha 2)
- APTX (aprataxin)
- CSNK2B (casein kinase 2 beta)
- CSNK2A1 (casein kinase 2 alpha 1)
- PNKP (polynucleotide kinase 3'-phosphatase)
- XRCC6 (X-ray repair cross complementing 6)
- LIG4 (DNA ligase 4)
- POLL (DNA polymerase lambda)
- XRCC4 (X-ray repair cross complementing 4)
- APLF (aprataxin and PNKP like factor)

Set: DNA-PK pathway in nonhomologous end joining
Link: http://public.ndexbio.org/#/network/8dc10ede-6191-11e5-8ac5-06603eb7f303
